microRNA set: DNA replication preinitiation complex assembly
Species: Homo sapiens
Database: miEAA, miRPathDB GO Biological process mature

microRNAs (1):
hsa-miR-193b-3p
